# sumatriptan

Organism: Homo sapiens
Source: DSigDB
Evidence: approved drug, PubChem bioassay activity

Targets (9):
- HTR1B (5-hydroxytryptamine receptor 1B): Ki 0.0091 uM; Ki 0.01 uM; IC50 0.016 uM; Ki 0.036 uM
- SLC47A1 (solute carrier family 47 member 1): IC50 6.7 uM
- HTR1A (5-hydroxytryptamine receptor 1A): Ki 0.44 uM
- HTR6 (5-hydroxytryptamine receptor 6)
- HTR1E (5-hydroxytryptamine receptor 1E)
- HTR5A (5-hydroxytryptamine receptor 5A)
- HTR7 (5-hydroxytryptamine receptor 7)
- HTR1D (5-hydroxytryptamine receptor 1D): IC50 0.005 uM; Ki 0.0055 uM; IC50 0.0067 uM; Ki 0.011 uM
- HTR1F (5-hydroxytryptamine receptor 1F)
